Cell type: Macrophages, Sinus node
Species: Mus musculus
Database: singleCellBase
Papers: Quantitative proteomics and single-nucleus transcriptomics of the sinus node elucidates the foundation of cardiac pacemaking
Tissue: Sinus node

Markers, PMID 31253831 (1):
Maf F13a1 Cd163 C3ar1 P2ry6 Mrc1 Mgl2 Adgre1 Dab2
